TERF1 (telomeric repeat binding factor 1)
Homo sapiens, LncTarD

Positively regulated targets (1):
- TERRA: Hepatocellular carcinoma, cell metastasis(+);cell survival(+);prognosis; PMID 32357278
